Organism: Homo sapiens
Source: miEAA, NPInter mature

microRNAs (65):
- hsa-miR-139-3p
- hsa-miR-582-3p
- hsa-miR-519d-3p
- hsa-miR-335-3p
- hsa-miR-212-5p
- hsa-miR-33a-3p
- hsa-miR-502-3p
- hsa-miR-154-3p
- hsa-miR-455-3p
- hsa-miR-570-3p
- hsa-miR-520c-3p
- hsa-miR-383-5p
- hsa-miR-655-3p
- hsa-miR-183-3p
- hsa-miR-199a-5p
- hsa-miR-520f-3p
- hsa-miR-487a-3p
- hsa-miR-4327
- hsa-miR-25-3p
- hsa-miR-132-3p
- hsa-miR-3200-3p
- hsa-miR-27b-3p
- hsa-miR-200b-3p
- hsa-miR-27a-3p
- hsa-miR-586
- hsa-miR-93-3p
- hsa-miR-526b-3p
- hsa-miR-302d-3p
- hsa-miR-23a-3p
- hsa-miR-20a-3p
- hsa-miR-382-3p
- hsa-miR-520d-5p
- hsa-miR-1915-3p
- hsa-miR-3120-3p
- hsa-miR-92a-1-5p
- hsa-miR-302a-3p
- hsa-miR-199b-3p
- hsa-miR-216a-3p
- hsa-miR-1271-5p
- hsa-miR-2054
- hsa-miR-3143
- hsa-miR-493-3p
- hsa-miR-885-3p
- hsa-miR-200c-3p
- hsa-miR-145-3p
- hsa-miR-216b-5p
- hsa-miR-199a-3p
- hsa-miR-520b-3p
- hsa-miR-429
- hsa-miR-96-3p
- hsa-miR-1178-3p
- hsa-miR-548p
- hsa-miR-106a-3p
- hsa-miR-5195-3p
- hsa-miR-20b-3p
- hsa-miR-33b-3p
- hsa-miR-199b-5p
- hsa-miR-520e-3p
- hsa-miR-545-3p
- hsa-miR-376c-3p
- hsa-miR-130a-3p
- hsa-miR-29b-2-5p
- hsa-miR-106b-3p
- hsa-miR-23b-3p
- hsa-miR-323a-3p

microRNA set: AUTS2
